speech disorder
Danio rerio, Alliance of Genome Resources disease annotations

A communication disorder that involves difficulty with the act of speech production.

Identifier: DOID:92
Synonyms: aprosodia; Aprosodic Speech; cluttering; dysglossia; dyslalia; rhinolalia
Parent terms: is a communication disorder
Child terms with annotated genes: AGAT deficiency (1); neurodevelopmental disorder with microcephaly, absent speech, and hypotonia (1); neurodevelopmental disorder with hypotonia, stereotypic hand movements, and impaired language (2); neurodevelopmental disorder with speech impairment and dysmorphic facies (3); Popov-Chang syndrome (2); neurodevelopmental disorder with growth impairment, quadriparesis, and poor or absent speech (2); progressive ataxia absent speech neurodevelopmental disorder with poor growth and dysmorphic facies (1); Vissers-Bodmer syndrome (1); speech-language disorder-1 (1); articulation disorder (6); mutism (2)
Evidence codes: IEA electronic annotation

Associated genes (9):
- gnaia (guanine nucleotide binding protein (G protein), alpha inhibiting activity polypeptide a): implicated via orthology, IEA based on GNAI1 (Hsa)
- tnrc6bb.1 (trinucleotide repeat containing adaptor 6Bb.1): implicated via orthology, IEA based on TNRC6B (Hsa)
- thumpd1 (THUMP domain containing 1): implicated via orthology, IEA based on THUMPD1 (Hsa)
- ntng2a (netrin g2a): implicated via orthology, IEA based on NTNG2 (Hsa)
- ntng2b (netrin g2b): implicated via orthology, IEA based on NTNG2 (Hsa)
- madd (MAP-kinase activating death domain): implicated via orthology, IEA based on MADD (Hsa)
- tnrc6ba (trinucleotide repeat containing adaptor 6Ba): implicated via orthology, IEA based on TNRC6B (Hsa)
- gnai1 (G protein subunit alpha i1): implicated via orthology, IEA based on GNAI1 (Hsa)
- znf142 (zinc finger protein 142): implicated via orthology, IEA based on ZNF142 (Hsa)

Further genes annotated to more specific terms (19):
- ap4e1 (adaptor related protein complex 4 subunit epsilon 1)
- cnot1 (CCR4-NOT transcription complex, subunit 1)
- cntnap2a (contactin associated protein 2a)
- cntnap2b (contactin associated protein 2b)
- f5 (coagulation factor V)
- flvcr1 (FLVCR choline and heme transporter 1)
- foxp2 (forkhead box P2)
- gatm (glycine amidinotransferase (L-arginine:glycine amidinotransferase))
- inpp4aa (inositol polyphosphate-4-phosphatase type I Aa)
- inpp4ab (inositol polyphosphate-4-phosphatase type I Ab)
- mef2ca (myocyte enhancer factor 2ca)
- mef2cb (myocyte enhancer factor 2cb)
- polg (polymerase (DNA directed), gamma)
- sel1l (SEL1L adaptor subunit of SYVN1 ubiquitin ligase)
- setd1a (SET domain containing 1A, histone lysine methyltransferase)
- setd1ba (SET domain containing 1B, histone lysine methyltransferase a)
- setd1bb (SET domain containing 1B, histone lysine methyltransferase b)
- ywhabl (tyrosine 3-monooxygenase/tryptophan 5-monooxygenase activation protein, beta polypeptide like)
- ywhaz (tyrosine 3-monooxygenase/tryptophan 5-monooxygenase activation protein, zeta polypeptide)
